Organism: Canis lupus familiaris
Source: Gene Ontology annotations
Aspect: molecular function
Evidence codes: IBA biological aspect of ancestor; IEA electronic annotation

Genes annotated directly (1):
- MOGAT2: enables, IBA; IEA

Genes annotated directly: enables, IEA (4):
MOGAT1, DGAT2, MOGAT3, DGAT1

GO term: 2-acylglycerol O-acyltransferase activity
Catalysis of the reaction: acyl-CoA + 2-acylglycerol = CoA + diacylglycerol.
Identifier: GO:0003846
Parent terms: is a acylglycerol O-acyltransferase activity
